# proximal neuron projection

Organism: Gallus gallus
Source: Gene Ontology annotations
Aspect: cellular component
Evidence codes: IEA electronic annotation

The portion of an axon or dendrite that is close to the neuronal cell body.

Genes annotated directly (1):
- MAP2 (microtubule associated protein 2): located in, IEA

Identifier: GO:1990769
Parent terms: is a neuron projection
